Organism: Mus musculus
Source: miEAA, miRWalk GO mature

microRNAs (5):
mmu-miR-340-5p, mmu-miR-34b-5p, mmu-miR-190a-5p, mmu-miR-9-5p, mmu-miR-182-5p

microRNA set: GO0070166 enamel mineralization
